Hypothetical Network for Drug Addiction(Homo sapiens)
Homo sapiens, Harmonizome dataset WikiPathways Pathways

Link: http://www.wikipathways.org/instance/WP666_r68893
Set type: pathway

Genes (32):
ACTA1, ADCY1, ADCY8, CAMK2B, CAMK4, CREB1, DRD1, DRD2, DRD4, GJB7, GRIA1, GRIA2, GRIA3, GRIA4, GRIN1, GRIN2A, GRIN2B, GRIN2C, GRIN2D, GRM1, GRM5, KRIT1, MAP2K1, MAP2K2, MAPK1,
MAPK3, NISCH, PPA1, PRKACA, PRKCE, TERF2IP, ZHX2
